Organism: Homo sapiens
Source: miEAA, NPInter mature

microRNAs (231):
hsa-miR-1-3p, hsa-miR-100-3p, hsa-miR-101-3p, hsa-miR-105-3p, hsa-miR-106a-3p, hsa-miR-10b-3p, hsa-miR-1197, hsa-miR-1225-3p, hsa-miR-1226-3p, hsa-miR-1227-3p, hsa-miR-124-3p, hsa-miR-1246, hsa-miR-1258, hsa-miR-1261, hsa-miR-1263, hsa-miR-1276, hsa-miR-1279, hsa-miR-1283, hsa-miR-1284, hsa-miR-1289, hsa-miR-129-2-3p, hsa-miR-129-5p, hsa-miR-1290, hsa-miR-1297, hsa-miR-1302,
hsa-miR-1304-5p, hsa-miR-130a-3p, hsa-miR-130b-3p, hsa-miR-1321, hsa-miR-133b, hsa-miR-135a-3p, hsa-miR-135b-3p, hsa-miR-136-3p, hsa-miR-138-1-3p, hsa-miR-140-3p, hsa-miR-142-3p, hsa-miR-143-3p, hsa-miR-144-3p, hsa-miR-150-3p, hsa-miR-153-3p, hsa-miR-181a-3p, hsa-miR-181b-3p, hsa-miR-181b-5p, hsa-miR-181c-3p, hsa-miR-181d-5p, hsa-miR-1827, hsa-miR-186-3p, hsa-miR-187-3p, hsa-miR-190a-5p, hsa-miR-1910-5p,
hsa-miR-1911-3p, hsa-miR-1912-3p, hsa-miR-194-5p, hsa-miR-198, hsa-miR-199a-3p, hsa-miR-199a-5p, hsa-miR-199b-3p, hsa-miR-199b-5p, hsa-miR-19a-3p, hsa-miR-19b-1-5p, hsa-miR-19b-2-5p, hsa-miR-205-5p, hsa-miR-2052, hsa-miR-2054, hsa-miR-206, hsa-miR-2113, hsa-miR-219a-2-3p, hsa-miR-222-3p, hsa-miR-223-3p, hsa-miR-23a-3p, hsa-miR-23b-3p, hsa-miR-26a-2-3p, hsa-miR-26b-3p, hsa-miR-27a-3p, hsa-miR-298,
hsa-miR-29b-2-5p, hsa-miR-29c-3p, hsa-miR-300, hsa-miR-301a-3p, hsa-miR-301b-3p, hsa-miR-302a-3p, hsa-miR-302b-3p, hsa-miR-302c-3p, hsa-miR-302d-3p, hsa-miR-3065-3p, hsa-miR-30a-3p, hsa-miR-30b-3p, hsa-miR-30c-1-3p, hsa-miR-30c-2-3p, hsa-miR-30d-3p, hsa-miR-30e-3p, hsa-miR-3116, hsa-miR-3117-3p, hsa-miR-3120-3p, hsa-miR-3125, hsa-miR-3129-5p, hsa-miR-3133, hsa-miR-3134, hsa-miR-3145-3p, hsa-miR-3148,
hsa-miR-3150a-3p, hsa-miR-3154, hsa-miR-3158-3p, hsa-miR-3161, hsa-miR-3162-5p, hsa-miR-3163, hsa-miR-3167, hsa-miR-3175, hsa-miR-3180-3p, hsa-miR-3182, hsa-miR-3185, hsa-miR-32-3p, hsa-miR-330-3p, hsa-miR-338-3p, hsa-miR-33a-3p, hsa-miR-33b-3p, hsa-miR-3666, hsa-miR-369-3p, hsa-miR-373-3p, hsa-miR-379-3p, hsa-miR-380-3p, hsa-miR-381-3p, hsa-miR-382-5p, hsa-miR-410-3p, hsa-miR-421,
hsa-miR-425-3p, hsa-miR-4254, hsa-miR-4260, hsa-miR-4261, hsa-miR-4262, hsa-miR-4263, hsa-miR-4270, hsa-miR-4271, hsa-miR-4280, hsa-miR-4282, hsa-miR-4295, hsa-miR-4298, hsa-miR-4307, hsa-miR-4308, hsa-miR-4316, hsa-miR-432-3p, hsa-miR-4330, hsa-miR-448, hsa-miR-449b-3p, hsa-miR-450b-3p, hsa-miR-454-3p, hsa-miR-455-3p, hsa-miR-466, hsa-miR-486-3p, hsa-miR-488-3p,
hsa-miR-490-3p, hsa-miR-493-3p, hsa-miR-493-5p, hsa-miR-495-3p, hsa-miR-506-3p, hsa-miR-508-3p, hsa-miR-513a-3p, hsa-miR-514a-3p, hsa-miR-514b-3p, hsa-miR-517b-3p, hsa-miR-520a-3p, hsa-miR-520b-3p, hsa-miR-520c-3p, hsa-miR-520d-3p, hsa-miR-520e-3p, hsa-miR-520g-3p, hsa-miR-520h, hsa-miR-524-3p, hsa-miR-525-3p, hsa-miR-539-5p, hsa-miR-542-3p, hsa-miR-543, hsa-miR-545-3p, hsa-miR-548a-5p, hsa-miR-548b-3p,
hsa-miR-548c-3p, hsa-miR-548d-3p, hsa-miR-548h-5p, hsa-miR-548i, hsa-miR-548j-5p, hsa-miR-548k, hsa-miR-548m, hsa-miR-548v, hsa-miR-548w, hsa-miR-549a-3p, hsa-miR-551b-3p, hsa-miR-555, hsa-miR-559, hsa-miR-561-3p, hsa-miR-562, hsa-miR-563, hsa-miR-568, hsa-miR-5688, hsa-miR-570-3p, hsa-miR-573, hsa-miR-576-3p, hsa-miR-577, hsa-miR-579-3p, hsa-miR-586, hsa-miR-590-3p,
hsa-miR-600, hsa-miR-606, hsa-miR-613, hsa-miR-619-3p, hsa-miR-624-3p, hsa-miR-625-3p, hsa-miR-628-3p, hsa-miR-631, hsa-miR-634, hsa-miR-641, hsa-miR-642a-5p, hsa-miR-650, hsa-miR-651-5p, hsa-miR-653-5p, hsa-miR-655-3p, hsa-miR-664a-3p, hsa-miR-7-1-3p, hsa-miR-7-2-3p, hsa-miR-759, hsa-miR-765, hsa-miR-802, hsa-miR-875-3p, hsa-miR-876-3p, hsa-miR-890, hsa-miR-891b,
hsa-miR-922, hsa-miR-935, hsa-miR-936, hsa-miR-943, hsa-miR-99a-3p, hsa-miR-99b-3p

microRNA set: CALM2
